# cellular response to alkaloid

Organism: Homo sapiens
Source: Harmonizome dataset GO Biological Process Annotations 2025
Set type: biological process
Association: gene-biological process associations from curated gene annotations
Measurement: association by literature curation

Any process that results in a change in state or activity of a cell (in terms of movement, secretion, enzyme production, gene expression, etc.) as a result of an alkaloid stimulus. Alkaloids are a large group of nitrogenous substances found in naturally in plants, many of which have extracts that are pharmacologically active. (Gene Ontology, GO_0071312)

Genes (17):
RYR2, SLC8A1, SPIDR, RAD51, CACNA1S, CASP7, CRHBP, BLM, TGM2, RYR1, CASP6, GSTM2, HTR1B, CASP3, CASQ2, TRPV1, RYR3

Link: http://amigo.geneontology.org/amigo/term/GO:0071312
